FOXD4 (Homo sapiens): relations recorded in curated interaction databases

FOXD4 interacts with A2ML1 (IntAct/BioGRID) [PMID 25609649]; AHCYL1 (IntAct/BioGRID) [PMID 28514442, 33961781]; AHCYL2 (IntAct/BioGRID) [PMID 28514442, 33961781]; AKAP8L (IntAct/BioGRID) [PMID 32296183]; ANKRD52 (IntAct/BioGRID) [PMID 28514442]; BAG1 (IntAct/BioGRID) [PMID 28514442]; C1QBP (IntAct/BioGRID) [PMID 28514442, 33961781]; CHCHD2 (IntAct/BioGRID) [PMID 28514442, 33961781]; CRYAB (IntAct/BioGRID) [PMID 25609649]; DLAT (IntAct/BioGRID) [PMID 28514442, 33961781]; DMKN (IntAct/BioGRID) [PMID 25609649]; EIF5B (IntAct/BioGRID) [PMID 25609649]; FOXC1 (IntAct/BioGRID) [PMID 25609649]; FOXD1 (BioGRID) [PMID 25609649]; FOXD2 (IntAct/BioGRID) [PMID 28514442, 33961781]; FOXD4L1 (IntAct/BioGRID) [PMID 25609649, 28514442, 33961781]; GGPS1 (IntAct/BioGRID) [PMID 28514442, 33961781]; GSTP1 (IntAct/BioGRID) [PMID 25609649]; HSPA8 (BioGRID) [PMID 33961781]; HSPA9 (BioGRID) [PMID 33961781]; IQGAP3 (BioGRID) [PMID 33961781]; KIAA0232 (IntAct/BioGRID) [PMID 28514442]; KRTAP10-6 (IntAct/BioGRID) [PMID 32296183]; KRTAP12-2 (IntAct/BioGRID) [PMID 32296183]; MDFI (IntAct/BioGRID) [PMID 32296183].
FOXD4 interacts with PASK (BioGRID) [PMID 33961781]; PDHA1 (IntAct/BioGRID) [PMID 28514442, 33961781]; PDHB (IntAct/BioGRID) [PMID 28514442, 33961781]; PDHX (IntAct/BioGRID) [PMID 28514442, 33961781]; PDK1 (BioGRID) [PMID 28514442, 33961781]; PDK2 (IntAct/BioGRID) [PMID 28514442, 33961781]; PDK3 (IntAct/BioGRID) [PMID 28514442, 33961781]; PPP2CA (IntAct/BioGRID) [PMID 28514442, 33961781]; PPP2CB (IntAct/BioGRID) [PMID 28514442, 33961781]; PPP2R1A (IntAct/BioGRID) [PMID 28514442, 33961781]; PPP2R1B (IntAct/BioGRID) [PMID 28514442, 33961781]; PPP2R2A (IntAct/BioGRID) [PMID 28514442, 33961781]; PPP2R2D (IntAct/BioGRID) [PMID 28514442, 33961781]; PPP4C (BioGRID) [PMID 33961781]; PPP6R3 (BioGRID) [PMID 33961781]; PRAME (IntAct/BioGRID) [PMID 28514442, 33961781]; PSME3IP1 (BioGRID) [PMID 33961781]; PSMG3 (IntAct/BioGRID) [PMID 28514442, 33961781]; PSMG4 (IntAct/BioGRID) [PMID 28514442, 33961781]; RALY (IntAct/BioGRID) [PMID 25609649]; RECQL4 (BioGRID) [PMID 33961781]; RNASEH1 (IntAct/BioGRID) [PMID 25609649]; SLC4A7 (IntAct/BioGRID) [PMID 25609649, 28514442, 33961781]; TACO1 (BioGRID) [PMID 25609649]; TRIM29 (IntAct/BioGRID) [PMID 25609649].
FOXD4 interacts with TTC19 (IntAct/BioGRID) [PMID 28514442, 33961781]; TUBA1A (BioGRID) [PMID 33961781]; TUBA4A (BioGRID) [PMID 33961781]; TUBB (BioGRID) [PMID 33961781]; TUBB8 (BioGRID) [PMID 33961781]; ZBTB9 (IntAct/BioGRID) [PMID 28514442, 33961781].